phagosome maturation
Mus musculus, Gene Ontology annotations

A process that is carried out at the cellular level which results in the arrangement of constituent parts of a phagosome within a cell. Phagosome maturation begins with endocytosis and formation of the early phagosome and ends with the formation of the hybrid organelle, the phagolysosome.

Identifier: GO:0090382
Parent terms: is a organelle organization
Child terms with annotated genes: phagolysosome assembly (17); phagosome acidification (7); phagosome maturation involved in apoptotic cell clearance (1)
Aspect: biological process
Evidence codes: IDA direct assay; IEA electronic annotation; IMP mutant phenotype; ISO sequence orthology; ISS sequence or structural similarity

Genes annotated directly (11):
- Rab43 (RAB43, member RAS oncogene family): involved in, ISS; IEA; ISO
- Pikfyve (phosphoinositide kinase, FYVE type zinc finger containing): involved in, IDA PMID:27623384; ISO
- Rab32 (RAB32, member RAS oncogene family): involved in, ISS; ISO
- Unc13b (unc-13 homolog B): involved in, IMP (occurs in macrophage) PMID:23197834
- Rab14 (RAB14, member RAS oncogene family): involved in, IEA
- Rab34 (RAB34, member RAS oncogene family): involved in, ISS; ISO
- Mtmr4 (myotubularin related protein 4): involved in, ISS; ISO
- Slc9a9 (solute carrier family 9 (sodium/hydrogen exchanger), member 9): involved in, IDA PMID:35716776
- Mcoln1 (mucolipin 1): involved in, IDA PMID:27623384; IEA; ISO
- Mreg (melanoregulin): involved in, IMP PMID:19240024
- Rab31 (RAB31, member RAS oncogene family): involved in, ISS; IEA; ISO

Further genes annotated to more specific terms (18):
- Slc4a7 (solute carrier family 4, sodium bicarbonate cotransporter, member 7)
- Tcirg1 (T cell, immune regulator 1, ATPase, H+ transporting, lysosomal V0 protein A3)
- Rab38 (RAB38, member RAS oncogene family)
- Syt7 (synaptotagmin VII)
- Rab7 (RAB7, member RAS oncogene family)
- P2rx7 (purinergic receptor P2X, ligand-gated ion channel, 7)
- Myo7a (myosin VIIA)
- Spg11 (SPG11, spatacsin vesicle trafficking associated)
- Rab20 (RAB20, member RAS oncogene family)
- Pla2g5 (phospholipase A2, group V)
- Srpx (sushi-repeat-containing protein)
- Cln3 (CLN3 lysosomal/endosomal transmembrane protein, battenin)
- Coro1a (coronin, actin binding protein 1A)
- Tmem175 (transmembrane protein 175)
- Arl8b (ADP-ribosylation factor-like 8B)
- Slamf8 (SLAM family member 8)
- Rab39a (RAB39A, member RAS oncogene family)
- Rab7b (RAB7B, member RAS oncogene family)
